Organism: Arabidopsis thaliana
Source: Gene Ontology annotations
Aspect: molecular function
Evidence codes: IBA biological aspect of ancestor

Genes annotated directly (1):
- APG7 (ThiF family protein): enables, IBA

GO term: Atg12 activating enzyme activity
Catalysis of the activation of the small ubiquitin-related modifier APG12, through the formation of an ATP-dependent high-energy thiolester bond.
Identifier: GO:0019778
Parent terms: is a ubiquitin-like modifier activating enzyme activity
